Disease: primary ciliary dyskinesia 46
Species: Homo sapiens
Database: Rat Genome Database disease ontology annotations
Description: A primary ciliary dyskinesia characterized by recurrent sinus and respiratory infections, with reduced pulmonary function and uncoordinated beating of respiratory cilia that has material basis in homozygous mutation in the STK36 gene on chromosome 2q35. Situs abnormalities have not been reported.
Identifier: DOID:0070758
Synonyms: CILD46; STK36-related condition
Parent terms: is a autosomal recessive disease; is a primary ciliary dyskinesia
Evidence codes: IAGP association of genotype and phenotype

Genes annotated directly (1):
- STK36 (serine/threonine kinase 36): IAGP from ClinVar; IAGP from OMIM; IAGP from ClinVar PMID:24033266; 2 more
